microRNA set: RP11-568N6.1
Species: Homo sapiens
Database: miEAA, NPInter mature

microRNAs (1):
hsa-miR-431-5p
